Organism: Rattus norvegicus
Source: PathWhiz, Enrichment Map gene sets
Note: members projected from human orthologs

Genes (25):
Akr1c3 Alox12 Alox12b Alox15 Alox15b Alox5 Cbr1 Cyp2b2 Cyp2e1 Cyp2j4 Cyp2u1 Cyp4f17 Cyp4f18 Cyp4f4 Ephx2 Gpx1 Lta4h Ltc4s Prxl2b Ptgds Ptges Ptgis Ptgs1 Ptgs2 Tbxas1

Pathway: Tolmetin Action Pathway
Identifier: PW000681
